cytoplasmic translation (GO:0002181)
Caenorhabditis elegans, WormEnrichr library Coexpression Predicted GO Biological Process 2018

Set type: genes predicted for the term from their co-expression with genes already linked to it

Genes (200):
srf-3, rpl-9, rps-4, rps-27, vha-4, mtss-1, pcp-1, gta-1, rpl-6, ndua-7, dars-1, gly-5, elo-1, erfa-1, cri-3, kat-1, fkb-6, cars-1, F46B6.6, phb-1, mlc-2, umps-1, mppa-1, rpl-26, rps-16,
rps-8, abhd-3.2, elo-2, Y32F6A.4, daf-31, rps-5, nspg-6, rpl-29, atad-3, hip-1, gas-1, rps-9, oatr-1, mppb-1, csq-1, pyp-1, cyc-2.1, vha-6, mrpl-16, rps-3, rpl-5, tufm-2, ech-7, eelo-2, copb-1,
tsn-1, manf-1, pmt-2, nars-1, nuo-1, tpi-1, rpl-23A.1, timm-17B.1, rpl-14, vha-16, F09E5.3, C37C3.2, spp-5, fars-1, T04A8.7, dhod-1, abce-1, let-754, rps-23, mdh-1, ife-3, rps-15, rpl-7, ears-1, rpl-31,
sqv-4, copg-1, wah-1, erm-1, mars-1, rplp-0, nsun-1, act-5, ldp-1, nsun-2, K12H4.7, got-1.2, ahcy-1, nuo-5, rpl-3, eef-2, tufm-1, cept-1, drr-2, adt-2, mans-2, sec-23, rpl-23A.2, hsp-60, pmt-1,
nkb-3, elo-3, ech-5, tars-1, hxk-2, rps-14, rps-7, hsp-1, ndab-1, cpr-5, cyc-1, cdkr-3, spp-3, haf-9, mtrf-1L, pas-4, cox-15, gsy-1, ife-1, rpl-7A, acl-7, mrps-15, haao-1, rpl-15, sptl-1,
rps-27A, prel-3, pas-7, nhx-2, rps-10, nduv-2, rack-1, rps-19, lon-1, coq-5, haf-4, bcat-1, zip-3, ctsa-3.1, cpr-4, rpl-13A, rpt-6, strt-10, T02H6.11, spl-1, rpl-34, rpl-8, unc-27, mrps-18B, hpo-29,
asg-2, trak-1, fars-3, map-2, pars-1, rpl-36, rpl-10a, coq-8, pept-1, nduf-6, Y53G8AR.8, ltah-1.2, cra-1, C18B2.5, cyn-3, mrpl-39, rpl-11.1, rpl-35, rpl-24, cpz-2, rpl-17, kars-1, gfm-1, timm-23, rpl-22,
mrps-12, mrpl-11, rpsa-1, rpl-11.2, iars-2, ubq-2, aat-6, ddl-3, fce-1, spg-7, R07E3.1, rplp-1, rpl-10L, bckd-1B, wars-1, abcf-3, rps-20, nduf-9, mrps-9, asp-2, tnt-2, F56F10.1, mrpl-47, ndus-8, pph-5
